UFD1
Homo sapiens, miEAA, miRTarBase mature

microRNAs (17):
hsa-miR-1296-5p, hsa-miR-204-5p, hsa-miR-211-5p, hsa-miR-2681-5p, hsa-miR-2909, hsa-miR-3158-3p, hsa-miR-3160-5p, hsa-miR-4446-3p, hsa-miR-4659a-3p, hsa-miR-4659b-3p, hsa-miR-4755-5p, hsa-miR-5006-3p, hsa-miR-5088-5p, hsa-miR-5584-3p, hsa-miR-623, hsa-miR-6832-3p, hsa-miR-6875-3p
